microRNA set: JAK2
Species: Homo sapiens
Database: miEAA, miRTarBase mature

microRNAs (14):
hsa-miR-101-3p, hsa-miR-125a-5p, hsa-miR-125b-5p, hsa-miR-135a-5p, hsa-miR-16-5p, hsa-miR-195-5p, hsa-miR-204-5p, hsa-miR-216a-5p, hsa-miR-335-5p, hsa-miR-375-3p, hsa-miR-548as-3p, hsa-miR-568, hsa-miR-5692a, hsa-miR-8485
